Organism: Macaca mulatta
Source: Gene Ontology annotations
Aspect: cellular component
Evidence codes: IBA biological aspect of ancestor; IEA electronic annotation

Genes annotated directly (1):
- GTF2A1L: part of, IBA

Genes annotated directly: part of, IBA; IEA (12):
- A0A1D5RDF2
- F7HPQ7
- F7HPQ9
- GTF2A1
- TAF10 (TATA-box binding protein associated factor 10)
- TAF11 (TATA-box binding protein associated factor 11)
- TAF13
- TAF1L (TATA-box binding protein associated factor 1 like)
- TAF4 (TATA-box binding protein associated factor 4)
- TAF4B (TATA-box binding protein associated factor 4b)
- TAF5 (TATA-box binding protein associated factor 5)
- TAF7L (TATA-box binding protein associated factor 7 like)

Genes annotated directly: part of, IEA; IBA (8):
- TAF1 (TATA-box binding protein associated factor 1)
- TAF12 (TATA-box binding protein associated factor 12)
- TAF2 (TATA-box binding protein associated factor 2)
- TAF3 (TATA-box binding protein associated factor 3)
- TAF6 (TATA-box binding protein associated factor 6)
- TAF7 (TATA-box binding protein associated factor 7)
- TAF8 (TATA-box binding protein associated factor 8)
- TAF9B (TATA-box binding protein associated factor 9b)

Genes annotated directly: part of, IEA (14):
GTF2E1, ERCC3, GTF2H5, TAF6L, ERCC2, GTF2H4, TCEA1, TBP, TAF9, GTF2B, GTF2E2, GTF2H3, GTF2A2, AK6

GO term: transcription factor TFIID complex
A complex composed of TATA binding protein (TBP) and TBP associated factors (TAFs); the total mass is typically about 800 kDa. Most of the TAFs are conserved across species. In TATA-containing promoters for RNA polymerase II (Pol II), TFIID is believed to recognize at least two distinct elements, the TATA element and a downstream promoter element. TFIID is also involved in recognition of TATA-less Pol II promoters. Binding of TFIID to DNA is necessary but not sufficient for transcription initiation from most RNA polymerase II promoters.
Identifier: GO:0005669
Parent terms: is a RNA polymerase II transcription regulator complex; part of RNA polymerase II, holoenzyme
